Organism: Pseudomonas aeruginosa PAO1
Source: Gene Ontology annotations
Aspect: cellular component
Evidence codes: IEA electronic annotation

Genes annotated directly (2):
- PA4788 (hypothetical protein): part of, IEA
- PA3302 (hypothetical protein): part of, IEA

GO term: fatty acid synthase complex
A multienzyme complex that catalyses the synthesis of fatty acids from acetyl CoA.
Identifier: GO:0005835
Synonyms: cytosolic FAS complex; cytosolic fatty acid synthase complex; cytosolic type I FAS complex; cytosolic type I fatty acid synthase complex; FAS complex; fatty acid synthetase complex
Parent terms: is a intracellular protein-containing complex; is a catalytic complex
